Module: enriched in naive and memory B cells (M83)
Species: Homo sapiens
Database: Blood transcription modules (Li and others, 2014)

Genes (10):
BANK1 CD37 FCGR2B LY86 MEF2C MS4A1 NR3C2 NRXN3 PCDH9 PKIG
